Organism: Homo sapiens
Source: Harmonizome dataset COSMIC Cell Line Gene Mutation Profiles
Set type: cell line
Association: gene-cell line associations by mutation of gene in cell line
Measurement: gene mutation by data aggregation

Genes (1104):
AACS, AADACL3, ABCA2, ABCA7, ABCC12, ABLIM1, ACACB, ACAD10, ACADS, ACIN1, ACOX2, ACSBG1, ACSM5, ACTG1, ACTR2, ACTR6, ADAM12, ADAM15, ADAMTS12, ADAMTS13, ADAMTS17, ADAMTS2, ADAMTS20, ADCY7, ADGRB3,
ADGRE4P, ADGRF2P, ADGRL1, ADGRL2, AFAP1L1, AFF1, AFF2, AFG2A, AGAP1, AGAP2, AGER, AGMO, AGPAT2, AGRN, AGRP, AHNAK2, AHSG, AIMP2, AKAP12, ALDH1A2, ALDH5A1, ALDH9A1, ALK, ALPK3, AMIGO3,
AMY2B, ANAPC7, ANGPT2, ANGPTL5, ANK2, ANKAR, ANKH, ANKHD1, ANKHD1-EIF4EBP3, ANKRD12, ANKRD26, ANKRD55, ANKRD7, ANLN, ANXA13, AP2M1, APLP2, APOA5, APOB, APOBEC3C, APOL1, APOM, AQR, AR, ARFGEF1,
ARHGAP28, ARHGAP42, ARHGAP5, ARHGEF10, ARHGEF26, ARHGEF40, ARHGEF5, ARHGEF6, ARID3B, ARVCF, ASAP1, ASB8, ASB9, ASTN2, ATAD2B, ATG9B, ATP13A1, ATP2C2, ATP6V1C1, ATP7A, ATP7B, ATP8A2, ATP8B1, ATP8B3, ATR,
AURKC, AVL9, BAG6, BAHD1, BANP, BBS10, BCAM, BCAN, BCLAF1, BICC1, BICRA, BLTP1, BNC1, BRAF, BRD4, BRD8, BRINP2, BRPF3, BSG, BST2, BTBD10, BTBD6, BTBD9, BTN3A1, C1QB,
C2CD5, C3, CA5A, CABP7, CACNA1H, CACNA1I, CACNA1S, CACNA2D1, CALCOCO1, CAMSAP3, CAPN12, CARD11, CASC3, CASQ1, CAST, CATSPERB, CBS, CC2D1A, CC2D2B, CCAR1, CCDC62, CCDC80, CCDC87, CCDC88A, CCDC88C,
CCM2, CCN1, CCNA1, CCNE1, CCR4, CD177, CD22, CD4, CDADC1, CDC20, CDC25B, CDC27, CDC73, CDH13, CDH22, CDHR1, CDHR3, CDK14, CDK6, CEACAM8, CEBPZ, CECR2, CENPF, CENPT, CEP164,
CEP170B, CEP295, CEP41, CEP44, CEP78, CEP95, CERS2, CES1, CES3, CFAP65, CFLAR, CHCHD7, CHD8, CHERP, CHGA, CHRNB4, CHST6, CHST7, CIAO3, CILP, CILP2, CINP, CLCN1, CLEC4F, CLN5,
CLPTM1, CLRN2, CLRN3, CLUL1, CNGB3, CNIH1, CNN1, CNOT4, CNOT6, CNPY2, CNTN2, CNTNAP2, COG4, COL11A1, COL6A3, COMMD5, COPA, COPB2, COPS4, CORO7, COX6B1, CPAMD8, CPNE5, CPSF3, CPT1C,
CPT2, CR1L, CRIPAK, CRNKL1, CRYBB1, CSF2RB, CSK, CTDSPL2, CTNNA1, CTR9, CTTNBP2, CUBN, CUL5, CUX2, CXCR4, CYP2W1, CYP7B1, DAAM1, DAO, DARS2, DAZAP1, DCLRE1B, DDX46, DDX56, DEFB136,
DENND2A, DES, DGKB, DHDDS, DHX30, DIAPH3, DIDO1, DIS3L2, DLD, DLEC1, DLG5, DLGAP2, DLGAP4, DLL4, DLX5, DMAC2, DNAH1, DNAH11, DNAH2, DNAH5, DNAH7, DNAH9, DNAJB1, DNAJB13, DNAJC16,
DNM2, DOCK5, DOCK7, DOCK9, DPF2, DPP6, DPY19L4, DPYD, DPYS, DRD3, DSCAM, DSEL, DTX2, DTX4, DUOX2, DUSP16, DYRK1B, DZIP1L, ECE2, ECI2, EEF1A1, EEF2, EFNA4, EFTUD2, EGFR,
EIF2A, EIF4G2, ELAVL3, ELFN2, ELP1, ELP2, ELP4, EMB, EML4, EML5, ENO3, EP400, EPG5, EPHA4, EPHA6, EPHB3, EPHB6, EPHX2, ERBB2, ERBB4, ERCC4, ERO1A, ERP29, ESPL1, ESPNL,
ESYT3, EWSR1, EXOC3L1, EXOC4, EYA1, F5, FADS6, FAM110A, FAM120B, FAM133B, FAM135A, FAM184A, FANCA, FASTK, FAT3, FAT4, FBXL2, FBXO38, FBXW10B, FBXW12, FCGBP, FDXR, FGD5, FGF5, FGG,
FGGY, FIBCD1, FKBP15, FKBP5, FKBP8, FKBPL, FLCN, FLG, FN1, FNBP1, FNIP2, FOLH1, FOXN4, FSCN2, FSD1L, FSTL4, FUT6, GAB4, GABBR2, GABRA1, GANAB, GCK, GCN1, GGT7, GGTLC2,
GIN1, GJA4, GLCCI1, GLDN, GLIPR1L1, GLIS3, GLYR1, GMPR, GNAT3, GNG4, GNL1, GNRHR, GOLGA3, GOLM1, GPBAR1, GPBP1, GPC1, GPR107, GPR108, GPR141, GPR142, GPR171, GPR50, GPR63, GPT2,
GRIN3B, GRPEL2, GRPR, GSS, GTF2H1, GTF3C5, GTPBP3, GTPBP8, H2AC12, H2BC18, HCAR3, HCLS1, HCN3, HEATR5B, HELQ, HERC1, HEXB, HIF1A, HIVEP2, HLX, HMGXB3, HMX3, HNF1B, HNRNPR, HOXA2,
HR, HSP90AA1, HTR2C, HTT, HYOU1, IDE, IDI1, IFT22, IGF2R, IGFALS, IGSF23, IGSF8, IK, IL12RB2, IL1RAPL2, IL31RA, IL4R, IL7R, INCENP, INPP4A, INPPL1, INSC, INSR, INSRR, INTS1,
INTS5, INTS6, IRAG1, IRF2BP1, IRS1, ITGAE, ITGB5, ITPR3, ITPRIPL2, ITSN2, IWS1, JAG2, JAML, JMY, KAZN, KCNB1, KCNH5, KCNN2, KDELR1, KDM4C, KDM5B, KDM7A, KDR, KHSRP, KIAA0319L,
KIAA0825, KIAA1143, KIDINS220, KIF1A, KIF26A, KIF5A, KIR2DL4, KIR3DL2, KLC2, KLF15, KLHDC10, KLHL3, KLHL32, KLHL38, KLK6, KMT2C, KRT74, L1CAM, LAMA1, LAMA2, LAMA5, LAMC2, LAMC3, LANCL1, LARP7,
LARS1, LATS1, LATS2, LBP, LDHAL6A, LEPR, LHX4, LINGO4, LMCD1, LMO7, LMTK2, LOX, LRBA, LRFN3, LRFN4, LRGUK, LRIG2, LRP1, LRP11, LRP1B, LRP6, LRPAP1, LRRC10, LRRC61, LRRC8D,
LSR, LTA4H, LTBP3, LTBP4, MACROH2A1, MAGED1, MAMDC2, MAP2, MAP3K21, MAP3K9, MAP4, MAPK8IP2, MAPKBP1, MAZ, MBD6, MBOAT1, MBTPS2, MCM7, MCM9, MCOLN1, MCTP1, MDC1, MDN1, MED1, MED13L,
MEGF8, METRNL, METTL2B, MGAM, MGAT2, MGAT5, MGAT5B, MICALL2, MINDY2, MINK1, MKLN1, MLEC, MMRN1, MON1A, MORC2, MOSPD2, MOXD1, MRAP2, MRGPRX1, MRPL16, MRPL37, MRPL39, MRPS21, MSH6, MST1R,
MTA3, MTCL2, MTR, MUC16, MUC4, MYBBP1A, MYBPHL, MYH1, MYH6, MYH7B, MYH9, MYLK, MYO10, MYO16, MYO19, MYO1C, MYO1F, MYO5B, MYO7A, MYOM1, NAA11, NAPA, NAV3, NBEA, NBPF14,
NCOA1, NDOR1, NDST4, NDUFA8, NEB, NEBL, NEDD9, NEK1, NETO1, NEXN, NF1, NFKB1, NFKBIB, NFX1, NGEF, NIBAN1, NIBAN2, NIBAN3, NIN, NIPA2, NIPBL, NIPSNAP3B, NISCH, NKRF, NLRC3,
NLRC5, NLRP1, NLRP12, NOD2, NOL6, NOM1, NOP56, NOS2, NOS3, NOTCH1, NOTCH3, NOTCH4, NOXO1, NPHS1, NPRL3, NR4A3, NR5A2, NRG2, NRIP1, NSMAF, NSMCE4A, NT5DC1, NTRK1, NTRK2, NUCKS1,
NUMA1, NUMBL, NUP205, NUP210, NUP50, NUTM2F, NXF3, NXPH3, OAS3, OAZ1, OBSCN, OFD1, OPCML, OR10G7, OR1M1, OR2T1, OR2T34, OR4C3, OR4E2, OR51H1, OR52A4P, OR7A10, OR9A4, OSBPL2, OSBPL7,
OTOF, OTOG, OTOP1, OTOS, P2RY13, P4HTM, PACS2, PAGE1, PAK1IP1, PANX2, PAPOLA, PAPPA2, PARP10, PARP14, PAX2, PCDHA2, PCDHB8, PCDHG@, PCDHGA2, PCDHGA3, PCDHGA6, PCLO, PCMT1, PCNX1, PCNX3,
PCSK6, PDE4A, PDE4B, PDE6B, PDE9A, PDK3, PDP2, PDXDC1, PDXP, PDZD2, PDZRN4, PEAR1, PER2, PGAM4, PHC3, PHEX, PHKA1, PHRF1, PIGQ, PIKFYVE, PIP5K1C, PITPNA, PITPNM1, PKM, PKN1,
PLA2G2A, PLAAT2, PLCB4, PLEKHH1, PLEKHH2, PLK2, PLTP, PLXNA4, PNN, PNPLA3, PNPLA8, POFUT2, POLDIP3, POLL, POLR2G, POLR2M, POLR3B, POTEG, POTEH, PPIL1, PPM1B, PPM1E, PPME1, PPP1R12B, PPP1R15A,
PPP2R3A, PPP2R3C, PPRC1, PPT1, PRDM13, PRDM2, PRELID2, PREX2, PRKCG, PRKG1, PRMT9, PRND, PROM2, PRPF31, PRPF8, PRR12, PRRC2B, PSMA6, PSMA8, PSMD14, PTCH1, PTEN, PTGR1, PTK6, PTMS,
PTPMT1, PTPN1, PTPN21, PTPN23, PTPN3, PTPN7, PTPRD, PTPRF, PTPRJ, PTPRM, PTPRZ1, PUS7, RACGAP1, RALGDS, RAPGEF5, RASA2, RASEF, RASIP1, RB1, RBBP5, RBBP6, RBM23, RBM25, RBM47, RBP5,
RC3H2, REC8, RECQL5, REEP2, RELB, RELN, REV1, REXO1, RFC5, RGS22, RIPOR2, RMND5B, RNF123, RNF141, RNF31, RNF5, ROBO2, RPL10, RPS12, RRAD, RRAGC, RREB1, RSPH10B, RTP3, RYR1,
S100A14, SACS, SAFB, SALL2, SAMD12, SAMD9L, SARDH, SCAF11, SCAF8, SCAND3, SCAP, SCARA5, SCARF2, SCG2, SCN10A, SCN1A, SCN3A, SCN8A, SDHA, SDR42E2, SEC14L6, SECTM1, SEMA3C, SEMA3G, SEMA4B,
SEPTIN4, SEPTIN5, SETD2, SGSM1, SH2B2, SH2D1A, SH2D6, SH3BGR, SHANK1, SIPA1L1, SIPA1L3, SKIC8, SLC10A6, SLC12A1, SLC12A9, SLC16A1, SLC1A5, SLC25A3, SLC26A3, SLC26A8, SLC30A9, SLC36A2, SLC37A1, SLC44A4, SLC45A1,
SLC47A2, SLC4A1AP, SLC4A7, SLC4A8, SLC6A18, SLC6A9, SLC7A13, SLC7A14, SLC7A3, SLC7A5, SLIT1, SLITRK2, SLK, SLX4, SMAD9, SMAP1, SMC1B, SMG1, SMPD3, SMR3A, SNRNP70, SNRPC, SNRPD2, SNX21, SORBS2,
SORCS2, SOX7, SP1, SPACA4, SPAG5, SPANXD, SPATA2, SPATA21, SPC24, SPEF2, SPEN, SPTBN4, SRCIN1, SREBF1, SREK1, SRRM2, SSR1, ST13, ST6GAL2, STAG2, STEAP3, STK17B, STK38L, STOM, STOML1,
STX5, SULT2B1, SUPT20H, SVOPL, SYCE2, SYMPK, SYNCRIP, SYT9, TADA1, TADA3, TAF1, TAF1C, TAF2, TAF4, TAFA5, TANGO2, TAPBPL, TATDN3, TAX1BP1, TBC1D13, TBC1D28, TBC1D2B, TBCCD1, TBR1, TBX5,
TBXA2R, TCP11L1, TEK, TEKT2, TENM1, TENT5C, TEX15, TFCP2L1, TGIF1, THAP9, THBS4, THEM5, THEMIS, THOC1, THSD4, TIFA, TLE4, TLN2, TLR3, TM7SF3, TMC5, TMCO4, TMED9, TMEM116, TMEM187,
TMEM38A, TMEM40, TMEM43, TMEM62, TMPRSS15, TNFAIP3, TNK2, TNRC18, TNRC6C, TOR1B, TOR2A, TP53, TPM3, TPPP3, TPR, TPRKB, TRAPPC8, TREM1, TRIB3, TRIM15, TRIM8, TRIP11, TRMT2A, TRPM4, TRRAP,
TSC22D1, TSHR, TSHZ1, TSHZ3, TTC13, TTC28, TTC33, TTC6, TTLL11, TTLL5, TTN, TUBA1C, TUBB4B, TUBD1, TULP4, TXNDC15, U2AF1, UGT2A3, UGT2B15, UGT2B17, UMOD, UNC13D, UNC5D, UNC79, UNKL,
UPP1, URB1, USP15, USP16, USP48, USP7, UVSSA, VCPIP1, VILL, VLDLR, VPS13B, VPS13D, VPS35, VPS72, VSNL1, VWA1, VWA3A, VWF, WDR19, WDR45B, WDR7, WIZ, WNT10B, WWP2, XCR1,
XIRP2, XKR8, XPA, YAE1, YLPM1, ZBED4, ZBTB1, ZBTB11, ZBTB16, ZC3H3, ZCWPW1, ZDBF2, ZER1, ZFYVE26, ZMYND8, ZNF197, ZNF217, ZNF251, ZNF273, ZNF277, ZNF296, ZNF304, ZNF335, ZNF343, ZNF366,
ZNF41, ZNF442, ZNF446, ZNF467, ZNF468, ZNF484, ZNF493, ZNF516, ZNF585A, ZNF586, ZNF618, ZNF630, ZNF665, ZNF711, ZNF721, ZNF746, ZNF764, ZNF778, ZNF780B, ZNF785, ZNF786, ZNF808, ZNF845, ZNF875, ZNF92,
ZPLD1, ZSCAN16, ZSWIM3, ZZEF1

Gene list: FTC-133
Human thyroid carcinoma cell line; obtained from a lymph node metastasis of a follicular thyroid carcinoma from a 42-year-old male. (BRENDA Tissue and Enzyme Source Ontology, BTO_0001889)
